Influenza A virus (A/chicken/Rostock/8/1934(H7N1)): curated Gene Ontology annotations
Source: UniProt-GOA
Evidence codes: ISS sequence or structural similarity

host cell cytoplasm (cellular component, GO:0030430)
- PA (Protein PA-X): located in, ISS

host cell nucleus (cellular component, GO:0042025)
- PA: located in, ISS
